Organism: Mus musculus
Source: miEAA, miRTarBase mature

microRNAs (8):
- mmu-miR-1199-5p
- mmu-miR-21a-5p
- mmu-miR-329-3p
- mmu-miR-362-3p
- mmu-miR-362-5p
- mmu-miR-466i-3p
- mmu-miR-590-5p
- mmu-miR-709

microRNA set: Tns1
